# Fibroblast, Esophagus

Organism: Homo sapiens
Source: CellMarker 2.0
Tissue: Esophagus
Condition: normal

Marker genes (12):
- WNT2B (Wnt family member 2B): experiment (PMID 34903876)
- THY1 (Thy-1 cell surface antigen): reported as CD90; experiment (PMID 34903876)
- TAGLN (transgelin): experiment (PMID 32712105)
- VIM (vimentin): experiment (PMID 34903876)
- COL3A1 (collagen type III alpha 1 chain): experiment (PMID 34389613)
- PLN (phospholamban): experiment (PMID 32712105)
- ACTA2 (actin alpha 2, smooth muscle): experiment (PMID 32712105)
- CCN2 (cellular communication network factor 2): reported as CTGF; experiment (PMID 32712105)
- COL1A1 (collagen type I alpha 1 chain): experiment (PMID 32712105)
- SERPINE1 (serpin family E member 1): experiment (PMID 32712105)
- PDGFRα: review (PMID 30734283)
- PDGFRβ: review (PMID 30734283)

Cell Ontology: CL:0000057
Papers: In search of definitions: Cancer‐associated fibroblasts and their markers. International journal of cancer 2019 (PMID 30734283) | Increased Production of LIGHT by T Cells in Eosinophilic Esophagitis Promotes Differentiation of Esophageal Fibroblasts Toward an Inflammatory Phenotype. Gastroenterology 2020 (PMID 32712105) | Clonally expanded, GPR15-expressing pathogenic effector T H 6 cell are associated with eosinophilic esophagitis. Science immunology 2021 (PMID 34389613) | LIGHT controls distinct homeostatic and inflammatory gene expression profiles in esophageal fibroblasts via differential HVEM and LTβR-mediated mechanisms. Mucosal immunology 2021 (PMID 34903876)
